negative regulation of Wnt signaling pathway
Homo sapiens, Harmonizome dataset GO Biological Process Annotations 2025

Any process that stops, prevents, or reduces the frequency, rate or extent of the Wnt signaling pathway. (Gene Ontology, GO_0030178)

Link: http://amigo.geneontology.org/amigo/term/GO:0030178
Set type: biological process
Association: gene-biological process associations from curated gene annotations
Measurement: association by literature curation

Genes (147):
ALPK2 AMER1 AMER2 AMFR ANKRD6 APCDD1 APOE APP AXIN1 AXIN2 BICC1 BMP2 C12orf43 C1D CAV1 CBY1 CCDC88C CER1 CHD8 CITED1 CORIN CSNK1A1 CSNK1A1L CTNNBIP1 CXXC4
CYLD DAB2 DAB2IP DACT1 DACT3 DDIT3 DKK1 DKK2 DKK3 DKK4 DKKL1 DRAXIN EMD FRMD8 FRZB FUZ FZD6 GLI1 GLI3 GRB10 GREM1 GSK3A GSK3B HDAC1 HECW1
HIC1 HMGXB4 IGFBP1 IGFBP2 IGFBP4 IGFBP6 INVS JADE1 KREMEN1 LATS1 LATS2 LIMD1 LMBR1L LZTS2 MAD2L2 MCC MDFI MDK MESP1 MLLT3 NHERF1 NKD1 NKD2 NKX2-5 NLK
NOG NOTUM NPHP3 NPHP4 NPPA NXN OTUD5 PFDN5 PPP2R3A PRICKLE1 PRKN PROC PTPRU RACK1 RBMS3 RBX1 RNF213 RNF43 RUVBL2 SCYL2 SDHAF2 SFRP1 SFRP2 SFRP4 SFRP5
SHISA2 SHISA6 SIAH2 SLC25A23 SMAD4 SNAI2 SOST SOSTDC1 SOX13 SOX17 SOX2 SOX30 SOX9 STK11 STK24 STK4 TAX1BP3 TBX18 TCF7L2 TLE1 TLE2 TLE3 TLE4 TLE5 TLE6
TLE7 TMEM131L TMEM170B TMEM196 TMEM278 TMEM64 TMEM88 TNN TPBG TPBGL TRABD2A TRABD2B TSC2 TSKU UBAC2 VGLL4 WIF1 WNT11 WNT5A WWOX WWTR1 ZNRF3
